# HEC-1-B_cell

Organism: Homo sapiens
Source: Enrichr library Jensen TISSUES
Set type: genes or proteins expressed in a tissue or cell type
Resource: http://tissues.jensenlab.org/

Genes (10):
- ESR1 (estrogen receptor 1)
- HSA-MIR-505-3P
- IGFBP1 (insulin like growth factor binding protein 1)
- NDC80 (NDC80 kinetochore complex component)
- PAEP (progestagen associated endometrial protein)
- PGR (progesterone receptor)
- RPL12 (ribosomal protein L12)
- SEC16A (SEC16 homolog A, endoplasmic reticulum export factor)
- TCEAL7 (transcription elongation factor A like 7)
- THEMIS2 (thymocyte selection associated family member 2)
